Cd81
Mus musculus, miEAA, NPInter mature

microRNAs (9):
- mmu-miR-1949
- mmu-miR-294-3p
- mmu-miR-381-3p
- mmu-miR-466f-3p
- mmu-miR-467e-3p
- mmu-miR-467f
- mmu-miR-467h
- mmu-miR-669f-3p
- mmu-miR-759
